Organism: Homo sapiens
Source: Probes & Drugs

Targets (4):
- CYP2C19 (cytochrome P450 family 2 subfamily C member 19): biochemical pActivity 5.5
- CYP2C9 (cytochrome P450 family 2 subfamily C member 9): biochemical pActivity 4.6
- CYP2D6 (cytochrome P450 family 2 subfamily D member 6 (gene/pseudogene)): biochemical pActivity 4.4
- LEF: biochemical pActivity 6.4

Compound: HYDRASTINE
